# autosomal recessive intellectual developmental disorder 61

Organism: Homo sapiens
Source: Rat Genome Database disease ontology annotations
Evidence codes: IAGP association of genotype and phenotype

An autosomal recessive intellectual developmental disorder that has material basis in homozygous mutation in the RUN and SH3 domain containing 2 gene (RUSC2) on chromosome 9p13.

Genes annotated directly (1):
- RUSC2 (RUN and SH3 domain containing 2): IAGP from ClinVar; IAGP from OMIM; IAGP from ClinVar PMID:25741868; 2 more

Identifier: DOID:0080239
Synonyms: Alwadei syndrome; autosomal recessive mental retardation 61; INTELLECTUAL DISABILITY, AUTOSOMAL RECESSIVE 61; MRT61
Parent terms: is a autosomal recessive intellectual developmental disorder
